# RNA polymerase II CTD heptapeptide repeat phosphatase activity

Organism: Xenopus laevis
Source: Gene Ontology annotations
Aspect: molecular function
Evidence codes: IEA electronic annotation

Catalysis of the reaction: RNA polymerase II large subunit CTD heptapeptide repeat--phospho-L-serine/threonine (consensus YSPTSPS) + H2O = RNA polymerase II large subunit + phosphate.

Genes annotated directly: enables, IEA (10):
ctdp1.L, ctdp1.S, ctdsp1.L, ctdsp1.S, ctdsp2.L, ctdsp2.S, ctdspl.L, ctdspl.S, rpap2.L, ssu72.L

Identifier: GO:0008420
Synonyms: CTD phosphatase activity; RNA polymerase II carboxy-terminal domain phosphatase activity
Parent terms: is a protein serine/threonine phosphatase activity; is a RNA polymerase II CTD heptapeptide repeat modifying activity
